Organism: Danio rerio
Source: Gene Ontology annotations
Aspect: biological process
Evidence codes: IBA biological aspect of ancestor; IDA direct assay; IEA electronic annotation; IMP mutant phenotype; ISS sequence or structural similarity

Genes annotated directly (12):
- cmtr1 (cap methyltransferase 1): involved in, ISS
- ddx42 (DEAD-box helicase 42): involved in, IBA
- lsm8 (LSM8 homolog, U6 small nuclear RNA associated): acts upstream of or within, IMP PMID:27880902
- mettl14 (methyltransferase 14, N6-adenosine-methyltransferase non-catalytic subunit): involved in, ISS
- mettl16 (methyltransferase 16, N6-methyladenosine): involved in, ISS; IEA
- mettl3 (methyltransferase like 3): involved in, IMP PMID:28869969
- nudt21 (nudix hydrolase 21): involved in, ISS; IBA
- pcif1 (phosphorylated CTD interacting factor 1): involved in, IDA PMID:30467178
- rbm24a (RNA binding motif protein 24a): acts upstream of or within, IMP PMID:25170925
- rbm24b (RNA binding motif protein 24b): acts upstream of or within, IMP PMID:25170925
- snapc3 (small nuclear RNA activating complex, polypeptide 3): acts upstream of or within, IMP PMID:27880902
- wtap (WT1 associated protein): involved in, ISS; IBA

Genes annotated directly: involved in, IEA (44):
- alkbh5 (alkB homolog 5, RNA demethylase)
- bcas2
- casc3 (casc3 exon junction complex subunit)
- cherp (calcium homeostasis endoplasmic reticulum protein)
- dbr1 (debranching RNA lariats 1)
- ern1 (endoplasmic reticulum to nucleus signaling 1)
- ern2 (endoplasmic reticulum to nucleus signaling 2)
- gpatch1 (G-patch domain containing 1)
- nxf1a (nuclear RNA export factor 1a)
- nxf1b (nuclear RNA export factor 1b)
- ptbp1b (polypyrimidine tract binding protein 1b)
- ptbp2a (polypyrimidine tract binding protein 2a)
- ptbp2b (polypyrimidine tract binding protein 2b)
- ptbp3 (polypyrimidine tract binding protein 3)
- rbbp6 (retinoblastoma binding protein 6)
- rbm25a (RNA binding motif protein 25a)
- rbm25b (RNA binding motif protein 25b)
- sf3a1 (splicing factor 3a, subunit 1)
- sfswap (splicing factor SWAP)
- si:ch211-198k9.6 (si:ch211-198k9.6)
- si:dkey-23f9.11 (si:dkey-23f9.11)
- si:dkey-23f9.12 (si:dkey-23f9.12)
- si:dkey-23f9.8 (si:dkey-23f9.8)
- si:dkey-23f9.9 (si:dkey-23f9.9)
- si:dkey-27d5.13 (si:dkey-27d5.13)
- si:dkey-27d5.4 (si:dkey-27d5.4)
- si:dkey-27d5.5 (si:dkey-27d5.5)
- si:rp71-45g20.10 (si:rp71-45g20.10)
- si:rp71-45g20.11 (si:rp71-45g20.11)
- smn1 (survival of motor neuron 1, telomeric)
- smndc1 (survival motor neuron domain containing 1)
- srrm1 (serine/arginine repetitive matrix 1)
- ssu72 (SSU72 homolog, RNA polymerase II CTD phosphatase)
- sugp1 (SURP and G patch domain containing 1)
- thoc2 (THO complex 2)
- thoc7 (THO complex 7)
- u2af2a (U2 small nuclear RNA auxiliary factor 2a)
- u2af2b (U2 small nuclear RNA auxiliary factor 2b)
- u2surp (U2 snRNP-associated SURP domain containing)
- xrn2 (5'-3' exoribonuclease 2)
- zgc:163098 (zgc:163098)
- zgc:174353 (zgc:174353)
- zgc:174355 (zgc:174355)
- zgc:174357 (zgc:174357)

Further genes annotated to more specific terms (134):
ddx39aa clp1 phf5a prpf4ba bud31 tut1 clasrp celf2 cwf19l1 angel2 rsrp1 tssc4 hnrnpul1l aqr dhx32b ddx5 cwc15 prpf39 rbm17 snrpd2 prpf31 ncbp2 hnrnpua dhx8 sart3
smu1b yju2b si:dkey-240k8.2 ddx23 prpf18 rbm22 snrnp35 puf60a gemin6 si:dkeyp-104f11.2 scaf11 si:ch211-220i18.4 zcrb1 yju2 tfip11 cstf3 snrpc nova2 celf4 tent2 usp4 slu7 lsm7 sf3b4 snrpe
si:dkey-240k8.1 fip1l1b hnrnpub sf1 zrsr2 snrnp200 celf3b sf3b3 luc7l rbmx rbm48 syf2 eif4a3 srpk2 puf60b cstf2 rngtt srrm4 qkia snrpb2 snrpg lsm6 prpf38a rprd1b lsm3
bud13 wbp4 cdc5l dhx40 rnps1 rnpc3 ubl5 gemin2 rbmx2 prpf38b rnmt prpf6 cwf19l2 si:ch211-114c17.1 rbm6 scnm1 cpsf1 hnrnpa3 zgc:103692 cmtr2 celf3a celf1 rbm8a rbm5 ddx39b
ilf3b srpk3 wdr33 cfap410 coil sde2 crnkl1 rsrc1 cwc22 gpkow smu1a si:dkey-86e18.1 paxbp1 ddx46 trnau1apb ddx17 rbm10 sf3b1 cactin wdr83 gcfc2 cstf1 cpsf6 qki2 si:ch211-107m4.1
slbp prpf8 ddx41 snrpa1 cirbpb gemin7 prmt7 khdc4 trnau1apa

GO term: mRNA processing
Any process involved in the conversion of a primary mRNA transcript into one or more mature mRNA(s) prior to translation into polypeptide.
Identifier: GO:0006397
Parent terms: is a RNA processing; is a mRNA metabolic process
Child terms with annotated genes: mRNA splicing, via spliceosome (126); 7-methylguanosine mRNA capping (4); mRNA 3'-end processing (17); mRNA splicing, via endonucleolytic cleavage and ligation (1); mitochondrial mRNA processing (1)
